# POLR2A CH12.LX mm9

Organism: Mus musculus
Source: Enrichr library ENCODE TF ChIP-seq 2015
Set type: target genes near binding peaks of a transcription factor in ChIP experiments
Resource: http://genome.ucsc.edu/ENCODE/downloads.html

Genes (2000):
1110046J04Rik, 1110065P20Rik, 1500015A07Rik, 1700096K18Rik, 1810044D09Rik, 2210408F21Rik, 2310001K24Rik, 2310009B15Rik, 2310011J03Rik, 2310022A10Rik, 2610035D17Rik, 2610306M01Rik, 2610507I01Rik, 2700049A03Rik, 2810013P06Rik, 2810021J22Rik, 2810029C07Rik, 2810408I11Rik, 2810429I04Rik, 2810454H06Rik, 2900005J15Rik, 2900009J06Rik, 3110001I22RIK, 3300002I08Rik, 4732491K20Rik,
4930404I05Rik, 4930426L09Rik, 4930467K11Rik, 4930483J18Rik, 4930503L19Rik, 4930506C21Rik, 4930556M19Rik, 4930579G24Rik, 4931414P19Rik, 4933404O12Rik, 5430402O13Rik, 6230400D17Rik, 6530402F18Rik, 8430429K09Rik, 9430018G01Rik, 9430038I01Rik, 9430091E24Rik, 9530051G07Rik, 9530082P21Rik, A430033K04Rik, A530088E08Rik, A630066F11Rik, A730017L22Rik, A930015D03Rik, A930018P22Rik,
Aamp, Aar2, Abca5, Abcb10, Abcb8, Abcf1, Abhd10, Abhd11, Abhd12, Abhd6, Abhd8, Abi3, Abl2, Abt1, Acad10, Acads, Acap1, Acat1, Acbd3, Accs, Acer3, Acox1, Acss1, Actr3b, Actr6,
Actr8, Acy3, Adgre1, Adora2b, Adprm, Afap1, Agk, Ago1, Ahdc1, Ahsa1, Ahsa2, AI597479, AI846148, Aimp2, Akap13, Akr7a5, Akt1, Aldh3b1, Aldh7a1, Alg11, Alg12, Alkbh3, Amacr, Amn1, Amz2,
Anapc16, Anapc5, Ankrd12, Ankrd39, Ankrd6, Anln, Antkmt, Anxa11, Anxa4, Aoc2, Ap2a2, Ap2b1, Ap2m1, Ap3b1, Ap3d1, Ap3m1, Ap3s2, Ap4b1, Apeh, Aplf, Apol10b, Apoo, Apoo-ps, Apool, Aqp11,
Araf, Arap1, Arap2, Arf6, Arfgef1, Arfgef3, Arfip1, Arhgap18, Arhgap19, Arhgap27, Arhgap27os3, Arhgap35, Arhgap39, Arhgap4, Arhgap45, Arhgap9, Arhgdia, Arhgdig, Arid3b, Arid5a, Arih2, Ark2n, Arl14ep, Arl15, Arl2,
Arl4c, Arl4d, Arln, Armc1, Armc10, Armc6, Armcx3, Armcx5, Armcx6, Arpc1a, Arpc3, Arrb2, Arrdc1, Arsk, Arvcf, Asah1, Asb13, Ascc2, Asl, Asrgl1, Atg10, Atg14, Atg16l1, Atg2a, Atg5,
Atmin, Atox1, Atp1b1, Atp1b2, Atp23, Atp5me, Atp5mf, Atp5mk, Atp5po, Atp6ap2, Atp6v1c2, Atp6v1e1, Atp6v1h, AU040320, AW011738, AW146154, AW554918, B230217O12Rik, B230219D22Rik, B4galt3, Bag1, Bambi-ps1, Bbc3, Bbln, Bbs1,
Bbs9, BC002163, BC017158, BC024978, BC029214, BC030867, BC037704, Bcam, Bcas2, Bcl10, Bcl11a, Bcl2a1a, Bcl7a, Bclaf1, Bicd2, Blmh, Bloc1s6, Bmp1, Bnip1, Bod1, Borcs8, Bphl, Brap, Brms1l, Bst2,
Btbd1, Btbd7, Bub1, Bub1b, C030016D13Rik, C1galt1, C1qtnf12, C920009B18Rik, C920021L13Rik, Caap1, Cab39, Cabyr, Cacfd1, Cacybp, Calr, Calr3, Camsap2, Capn7, Caprin2, Card14, Card19, Carinh, Casc3, Casd1, Casp7,
Casp8ap2, Castor1, Castor2, Catsperd, Cbarp, Cblb, Cbx2, Ccdc112, Ccdc12, Ccdc124, Ccdc126, Ccdc159, Ccdc167, Ccdc28b, Ccdc32, Ccdc39, Ccdc51, Ccdc57, Ccdc59, Ccdc66, Ccdc85b, Ccl25, Ccnb2, Ccnd3, Ccndbp1,
Ccno, Ccp110, Cct5, Cct6b, Ccz1, Cd22, Cd274, Cd37, Cd3g, Cd53, Cd9, Cdadc1, Cdan1, Cdc14a, Cdc16, Cdc27, Cdc37, Cdc37l1, Cdc40, Cdc42ep3, Cdca4, Cdca7l, Cdk10, Cdk16, Cdk18,
Cdk2, Cdk5rap3, Cdkn3, Cdpf1, Cdr2, Cdyl2, Ceacam1, Cebpz, Cenpf, Cep128, Cep152, Cep170b, Cep19, Cep192, Cep57l1, Cep63, Cep70, Cep76, Cep78, Cep83os, Cep85, Cers4, Cfap61, Cgn, Chac2,
Chaf1a, Chchd1, Chchd2l2, Chd9, Chek1, Chek2, Chlsn, Chmp1a, Chmp1b, Chordc1, Chpt1, Ciao1, Ciao3, Ciapin1, Cib1, Cipc, Cisd1, Cish, Cited4, Ckmt1, Cks1b, Clcc1, Clcn7, Clec16a, Clip2,
Clk2, Clta, Cltb, Clybl, Cmtm3, Cmtr2, Cnnm3, Cnot11, Cnot2, Cnppd1, Cnpy4, Cnr2, Cntrl, Coa3, Coa4, Cog2, Cog3, Cog5, Cog7, Commd2, Commd4, Copb2, Copg1, Coprs, Cops4,
Cops6, Cops7b, Coq5, Coq6, Coq8b, Coro1c, Coro2a, Coro7, Cotl1, Cox11, Cox4i1, Cox5b, Cox6b1, Cox7a1, Cox7a2l, Cox7b, Cox8a, Cpap, Cped1, Cplane2, Cpm, Cpne2, Cpox, Cpsf4, Cpt1a,
Cpt2, Creb3, Crebl2, Creg1, Crkl, Crlf3, Crtc3, Csnk1e, Csnk1g2, Csrnp2, Cstf2, Cstpp1, Ctnnbl1, Ctr9, Ctrl, Ctu2, Cxxc5, Cyc1, Cyp2u1, Cyp4f16, Cyp4f18, Cyria, Cysltr2, Cyth2, Cyth3,
D17H6S53E, Dad1, Daglb, Dars2, Daxx, Dazap1, Dcaf12, Dclk2, Dclre1c, Dcp1a, Dctn3, Dcxr, Ddb2, Ddhd1, Ddi2, Ddit4l, Ddx25, Ddx28, Ddx46, Ddx47, Ddx50, Ddx51, Ddx54, Ddx56, Dennd1b,
Dennd5a, Depdc7, Dffa, Dgkq, Dgkz, Dhcr24, Dhdds, Dhfr, Dhx16, Dhx35, Dhx37, Dhx40, Diablo, Dip2b, Dis3l2, Dmac2, Dmac2l, Dmxl2, Dna2, Dnaaf4, Dnaaf9, Dnajc15, Dnajc16, Dnajc18, Dnajc21,
Dnajc30, Dnal1, Dnal4, Dnase1l1, Dnd1, Dnmbp, Dnmt3b, Dnpep, Dnph1, Dnttip2, Dock8, Dohh, Dot1l, Dpf2, Dpf3, Dph2, Dpp3, Dpp9, Dpysl2, Dr1, Dram2, Drg2, Drosha, Dsn1, Dtx1,
Dubr, Dus1l, Dus2, Dus4l, Dusp2, Dusp23, Dvl2, Dvl3, Dxo, Dync2h1, Dynlt1b, E130308A19Rik, E230016M11Rik, Ebag9, Ecd, Eci1, Eci2, Ecsit, Edc4, Eef1akmt2, Efr3b, Eftud2, Ehbp1l1, Ehd3, Eid3,
Eif2ak1, Eif2b3, Eif2d, Eif3j1, Eif3j2, Eif3m, Eif4h, Ell3, Elovl5, Elp3, Elp4, Emc10, Emc3, Emc7, Emc9, Eml5, Emsy, Endov, Engase, Eno4, Ensa, Entpd4, Entpd5, Entpd7, Entr1,
Epb41l2, Epg5, Ephx1, Eps15l1, Ercc1, Ercc2, Ercc6, Ergic2, Ergic3, Eri2, Erich1, Erlin2, Ero1b, Erp27, Erp44, Errfi1, Esd, Esrra, Erf, Ets1, Etv3, Exoc3l, Exoc4, Exosc4, Exosc9,
Extl2, Ezh2, F11r, F3, Faap20, Fads1, Fads3, Fads6, Faim, Fam114a2, Fam117a, Fam120a, Fam13b, Fam168b, Fam171b, Fam199x, Fam219a, Fam32a, Fam3a, Fam50a, Fam89a, Fam91a1, Fanca, Fancb, Fancd2,
Fancl, Farp1, Fars2, Fbf1, Fbxl12os, Fbxl18, Fbxo46, Fbxo47, Fbxo8, Fbxw11, Fcgr2b, Fcgr4, Fcho1, Fdx2, Ferry3, Fgfr1op2, Fhl3, Fhod3, Fibp, Fis1, Fkbp15, Fkbp5, Fkbp8, Fkbpl, Fktn,
Fmn2, Fmnl3, Fmo5, Fmr1, Fnip1, Fos, Fosb, Foxa3, Foxj3, Foxk2, Foxred1, Fpgs, Frey1, Fscn1, Fto, Fuca1, Fuca2, Furin, Fxr2, Fzd6, G6pc3, Gabarap, Gabpb2, Gadd45b, Gadd45g,
Galk1, Galns, Galnt12, Galnt14, Galnt7, Ganab, Gata3un, Gatad2a, Gatc, Gba1, Gba2, Gbp4, Gbp5, Gca, Gcc1, Gcdh, Gch1, Gchfr, Gcsh, Gdap2, Gde1, Rgs16, Gdf11, Gdpd1, Gfer, Gfm2,
Gfod1, Ggh, Ggt7, Ghitm, Gimap7, Gins3, Gle1, Glmn, Glod4, Glrx, Gm10033, Gm10658, Gm14023, Gm14322, Gm14325, Gm14326, Gm14403, Gm15706, Gm16386, Gm1647, Gm16677, Gm17769, Gm1976, Gm4890, Gm4961,
Gm5124, Gm6938, Gm805, Gm9776, Gm9895, Gmpr2, Gna15, Gnasas1, Gnb1l, Gng7, Gnpda2, Gnptg, Golga4, Golga7, Golm1, Golm2, Got1, Gpaa1, Gpank1, Gpat4, Gpatch1, Gpatch2, Gpd1l, Gphr, Gpr137b,
Gpr19, Gprasp1, Gprasp3, Gpsm2, Grcc10, Grhpr, Gsap, Gsdmd, Gss, Gstp1, Gtf2a1l, Gtf2f2, Gtf2h5, Gtf3a, Gtf3c1, Gtpbp4, Gzf1, H2-Aa, H2-D1, H2-DMb1, H2-Eb1, H2-L, H2-Oa, H2-Q6, H2-Q7,
H2-Q8, H2-Q9, H2-T10, H2-T11-ps, H2-T22, H2-T23, H2ac15, H2ac22, H2az2, H2bc4, H3c6, Habp4, Harbi1, Hars1, Haus5, Hccs, Hcn3, Hdac8, Hddc3, Hdgfl2, Hdlbp, Heatr1, Heatr5a, Hells, Helz2,
Hexa, Hexd, Hgsnat, Hic1, Hid1, Hif1an, Higd2a, Hint3, Hivep1, Hivep2, Hmces, Hmgcl, Hmgn1, Hoxd3os1, Hpcal1, Hpse, Hsd17b10, Hsd3b7, Hsf2, Hspa12b, Hsph1, Hyls1, Hypk, Dap, Icmt,
Icosl, Id1, Idh2, Idh3a, Ier2, Ier3, Ier3ip1, Ier5l, Ifi211, Ifi27l2a, Ifrd2, Ift172, Ift22, Ift25, Ift46, Ift81, Ift88, Igf2r, Igsf3, Ik, Il2rg, Il4ra, Il6st, Ilf2, Ilf3,
Ing3, Ino80, Inpp4a, Insig1, Ints1, Ints11, Ints4, Ints8, Ints9, Ipo5, Iqgap3, Ireb2, Irf3, Irf6, Irf8, Isg15, Isg20l2, Isl2, Isoc2a, Ist1, Isyna1, Itch, Itgb1, Itgb5, Itpkc,
Itpr3, Itprip, Itsn2, Jak3, Jmjd6, Jmjd7, Jmy, Josd1, Josd2, Jph1, Jpt2, Jrk, Kank3, Kat5, Kat6a, Katnal2, Kbtbd7, Kbtbd8, Kcna3, Kcnab3, Kcnj2, Kctd2, Kdg4, Kdm2a, Kdm5c,
Kdm5d, Khdc4, Kidins220, Kif13b, Kif18b, Kif19a, Kif20a, Mpp1, Kif3a, Kif3b, Kifc5b, Kiss1r, Klc1, Klhdc3, Klhl12, Klhl18, Klhl7, Kpna2, L3mbtl3, Lamc1, Lamp2, Large2, Lars2, Lats1, Lck,
Lclat1, Lcmt1, Ldah, Ldlrad3, Ldlrap1, Leng8, Leo1, Letm1, Lgals9, Tgs1, Llgl2, Lmbr1l, Lmbrd1, Lmf1, Lmna, Lmtk2, LOC100503496, Lrch1, Lrif1, Lrp4, Lrrc14, Lrrc51, Lrwd1, Lsm3, Lsm7,
Lss, Lta, Ltbp1, Lxn, Ly6d, Lynx1, Lypla1, Lyrm2, Lyset, Lysmd2, Lysmd4, Lyst, M6pr, Mab21l3, Macf1, Mad2l2, Mafb, Maff, Magee1, Magoh, Magohb, Mak16, Man2b1, Manba, Manbal,
Map2k3, Map2k5, Mapk11, Mapk14, Mapk1ip1l, Mapk8, Mapk9, Mapkapk2, Marchf8, Mbd4, Mblac1, Mbnl2, Mboat1, Mbtd1, Mcfd2, Mcm3, Mcm3ap, Mcrip1, Mcrip2, Mcu, Mcub, Mcur1, Mdh2, Mecr, Med15,
Med23, Med27, Med4, Mef2d, Metap1, Mettl16, Mettl18, Mettl2, Mettl27, Mettl4, Mettl6, Mfap1a, Mfap1b, Mfap3, Mfge8, Mfn1, Mfn2, Mfsd8, Mgmt, Micos13, Mief1, Mims1, Mims2, Mir1893, Mir2861,
Mir3068, Mir3077, Mir320, Mir3960, Mis18a, Mitd1, Mknk1, Mlec, Mlf2, Mmab, Mmd, Mmgt1, Mmp17, Mmut, Mob4, Mocs1, Mocs2, Mgat1, Mgat2, Mon1b, Mospd3, Mphosph6, Mpi, Mplkip, Mpp2,
Mprip, Mpv17, Mrpl15, Mrpl16, Mrpl34, Mrpl35, Mrpl45, Mrpl46, Mrpl50, Mrps14, Mrps17, Mrps18a, Mrps18c, Mrps24, Mrps25, Mrps31, Mrps5, Mrps7, Mrs2, Mrtfb, Mms19, Msantd2, Msmo1, Mtch1, Mtcp1,
Mterf4, Mtif3, Mtor, Mtpap, Mttp, Mul1, Mvb12a, Mx2, Mxi1, Mxra8, Mycbpap, Mylip, Myo1c, Myo1d, Myo1f, Myo6, Myzap, Naa10, Naa30, Naa38, Nacc2, Naf1, Nagk, Naglu, Naip5,
Naip7, Nans, Naprt, Natd1, Nbeal2, Ncapg2, Nckipsd, Ncoa4, Ncor2, Ncstn, Nde1, Ndrg3, Ndufa6, Ndufab1, Ndufaf2, Ndufaf6, Ndufaf8, Ndufb8, Ndufs5, Ndufv2, Nek1, Nelfe, Neu3, Nfatc2, Nrf1,
Nfe2l2, Nfkbil1, Nfs1, Nfxl1, Ngfr, Ngly1, Nherf2, Nicn1, Nid2, Ninj2, Nip7, Nkiras2, Nlrc4, Noa1, Arc, Nol8, Nono, Nop53, Notch1, Noxo1, Nppc, Nprl2, Nptxr, Nr2f6, Nrde2,
Nrp2, Nsa2, Nsmce2, Nsrp1, Nsun6, Nt5e, Nthl1, Nudt13, Nudt14, Nudt17, Nudt21, Nudt3, Nup160, Nup214, Nup42, Nup54, Nupr1, Nvl, Nxf1, Nxf3, Nxn, Nxt1, Oas1b, Oaz2, Ogdhl,
Oip5, Olfm4, Opn3, Orc1, Orc4, Ormdl1, Os9, Osbpl11, Oser1, Osgepl1, Ostm1, Otud3, Oxld1, Oxnad1, P4ha2, P4htm, Pabpn1, Palb2, Palm, Pals1, Paqr3, Pard6g, Parg, Parp14, Parp4,
Parpbp, Paxbp1, Pbxip1, Pcbp4, Pcgf1, Pcgf3, Pclaf, Pcnx4, Pcyt2, Pdcd6, Pdcl, Pdia3, Pdia6, Pdlim7, Pdp2, Pdzd4, Pea15a, Pecr, Pef1, Peli1, Pepd, Per1, Per2, Pex11a, Pex11g,
Pgam1, Pgap3, Pgap6, Pgbd1, Pgpep1, Pgrmc2, Phb1, Phf1, Phf14, Phrf1, Pi4k2b, Picalm, Piezo1, Pigq, Pigs, Pigyl, Pik3c2a, Pikfyve, Pithd1, Pitpna, Pitpnc1, Pitpnm1, Pitrm1, Pkmyt1, Pkn1,
Pkn2, Pkp2, Pla2g15, Pla2g5, Plaa, Plac8, Plau, Plcb3, Pld2, Plekha1, Plekha3, Plekhf1, Plekhg2, Plekhh1, Plekhh2, Plgrkt, Plin2, Plk2, Plk3, Plod1, Plpbp, Plxna3, Plxnb2, Plxnd1, Pmvk,
Pnma8b, Pnpla3, Pofut4, Pola1, Pola2, Pole, Rpa2, Polr1e, Polr2f, Polr2g, Polr2j, Polr3d, Polr3f, Polr3k, Pon3, Pop7, Porcn, Ppa1, Ppard, Ppcdc, Ppcs, Ppdpf, Ppfia1, Ppfibp1, Ppif,
Ppil4, Ppm1d, Ppm1e, Ppm1k, Ppp1r12b, Ppp1r15a, Ppp1r35, Ppp3ca, Ppp3r1, Ppp6r2, Pqbp1, Prc1, Prdm4, Prdx6, Prelid3a, Prep, Prim1, Prkar2b, Prkci, Prkcsh, Prkrip1, Prnp, Prodh, Proser2, Prox2,
Prpf18, Prpf19, Prpf39, Prpf4, Prr14l, Psen2, Psmb2, Psmc6, Psmd1, Psmd12, Psmd2, Psmd9, Psme1, Psme2, Psme3, Ptcd2, Ptdss2, Tep1, Ptges3, Ptgir, Ptms, Ptp4a1, Ptpn7, Pttg1ip, Pus3,
Pwwp3a, Pxn, R3hdm4, Rab10, Rab11fip1, Rab18, Rab1b, Rab35, Rab39a, Rab5a, Rab5if, Rabepk, Rabggta, Rac1, Racgap1, Rad51c, Rad52, Rad54l2, Rad9a, Rai1, Ralb, Ralgapa2, Ralgapb, Ralgps1, Ranbp10,
Ranbp6, Rap1gds1, Rapgef6, Rapgefl1, Rasal2, Rassf7, Rb1cc1, Rbm12b1, Rbm12b2, Rbm18, Rbm19, Rbm26, Rbm27, Rbm28, Rbm5, Rbm8a, Rc3h1, Rc3h2, Rcl1, Recql, Reep2, Relch, Renbp, Repin1, Rev3l,
Rexo2, Rflnb, Rfx1, Rfxap, Rgcc, Rgs19, Rhbdl3, Rhof, Rhov, Rilpl1, Rimkla, Rassf4, Riok2, Ripor1, Rmc1, Rmdn1, Rmdn3, Rmi2, Rmp24, Rnaseh2a, Rnaset2a, Rnaset2b, Rnd1, Rnd3, Rnf11,
Rnf111, Rnf113a1, Rnf115, Rnf126, Rnf170, Rnf20, Rnf25, Rnf41, Rnf8, Rnft2, Rngtt, Rnh1, Rnmt, Rnpc3, Rogdi, Rpap1, Rpap3, Rpl36al, Rpl7l1, Rprd1a, Rps19bp1, Rps27l, Rps6kb1, Rpusd4, Rragc,
Rras2, Rreb1, Rrn3, Rrp12, Rrs1, Rsph3a, Rsu1, Rtca, Rtf1, Rtl8c, Rtraf, Rubcn, Runx2, Ruvbl1, Rwdd4a, Ryr1, Sack1d, Samd14, Sap30, Sapcd2, Sar1a, Sar1b, Sarnp, Sars2, Sbno2,
Scamp3, Scamp5, Sdc1, Sdhaf3, Sdhc, Sec13, Sec22b, Sec61a1, Sec61b, Selenoi, Selenow, Sema3b, Senp7, Sepsecs, Septin1, Septin11, Serac1, Serf1, Serf2, Serhl, Serinc1, Serpine1, Sesn3, Setd2, Setd3,
Setd4, Setdb1, Sf3b2, Sfrp2, Sft2d1, Sgcb, Spp1, Sgsm3, Sharpin, Shcbp1, Shcbp1l, Shisa5, Shmt1, Sik3, Sin3a, Sipa1, Sirt4, Six5, Ska1, Skic8, Slamf9, Slbp, Slc10a3, Slc11a2, Slc12a7,
Slc16a13, Rfc1, Slc22a23, Slc23a2, Slc25a20, Slc25a3, Slc25a30, Slc25a4, Slc25a51, Slc26a2, Slc27a4, Slc2a4, Slc2a4rg-ps, Slc2a8, Slc30a6, Slc35a4, Slc35c1, Slc39a14, Slc39a6, Slc39a8, Slc3a1, Slc49a4, Slc4a2, Rft1, Slc61a1,
Slc68a1, Slc6a8, Slc7a6os, Slc9a6, Slc9b2, Slfn9, Slu7, Smad2, Smarca4, Smarcal1, Smarcc1, Smarcd1, Smarcd2, Smc1a, Smc6, Smg1, Smg8, Smim12, Smim13, Smim14, Smox, Snai2, Snai3, Snap23, Snapc3,
Snapc4, Snip1, Snora69, Snrnp27, Snrnp48, Snrpb2, Snx12, Snx13, Snx17, Snx29, Snx6, Snx8, Soat1, Socs2, Sorbs1, Sos1, Sp100, Sp3, Spa17, Spata17, Spata24, Spata2l, Spata33, Spata6l, Spata7,
Spc25, Spcs2, Spdya, Specc1, Specc1l, Spg11, Spice1, Spin1, Sppl2b, Sprtn, Spsb1, Spsb3, Sptan1, Spty2d1, Srbd1, Add1, Srp14, Srp68, Srrd, Srsf11, Srsf4, Ss18l1, Ssbp4, Ssh1, Ssh3,
Ssr4, Ssx2ip, St6galnac3, St6galnac4, Stamos, Stard3, Stard6, Stbd1, Steep1, Stk11ip, Stk16, Stom, Stoml2, Stt3b, Stx1a, Stx7, Sucla2, Suclg1, Suds3, Sufu, Sumf1, Sumf2, Supt5, Sv2a, Svbp,
Swi5, Swsap1, Syf2, Syk, Sympk, Syn1, Syne2, Synj1, Synpo2, Synrg, Syp, Sytl1, Tacc1, Tada2a, Taf11, Taf1b, Tango2, Tars1, Tbc1d10a, Tbc1d10b, Tbc1d19, Tbc1d22b, Tbc1d23, Tbc1d8, Tbc1d8b,
Tbl3, Tcam1, Tcea2, Tceanc, Tcp11l1, Tcp11l2, Tcp11x2, Tdp1, Tdrd3, Tecpr2, Tecr, Tent2, Terf2ip, Tert, Tespa1, Tex30, Tfam, Tfcp2, Tfcp2l1, Tfdp2, Tfe3, Tfpt, Tgds, Tgfbr3l, Tgif2,
Tgoln1, Thap1, Thap6, Thap7, Them4, Themis2, Thoc3, Thoc5, Thoc6, Thop1, Thrap3, Thsd1, Thyn1, Ticam1, Timcc, Timm21, Timm44, Timm8a1, Tkfc, Tle4, Tlk2, Tm7sf2, Tmbim4, Tmbim6, Tmco6,
Tmed9, Tmem101, Tmem106b, Tmem120b, Tmem123, Tmem128, Tmem141, Tmem143, Tmem158, Tmem214, Tmem237, Tmem242, Tmem33, Tmem35b, Tmem39b, Tmem50a, Tmem50b, Tmem63a, Tmem64, Tmem86a, Tmem9b, Tmsb15a, Tmsb15b1, Tmsb15l, Tmub1,
Tmub2, Tnfaip8l1, Tnfrsf11a, Tnfrsf12a, Tnfrsf18, Tnfrsf23, Tnfsf10, Tnfsf14, Tnks2, Tollip, Tomm22, Top3b, Topbp1, Tpcn1, Tpcn2, Tpd52, Tpk1, Tpra1, Tprg1l, Tpt1, Traip, Trak2, Trim21, Trim30d, Trim34a,
Trim37, Trim45, Trim68, Trir, Trit1, Trmt10b, Trmt11, Trmt2b, Trp53cor1, Trp53i11, Trpt1, Trpv2, Tsc2, Tspan15, Tspan33, Tspo, Ttc12, Ttc28, Ttc39c, Ttc8, Ttl, Ttll1, Ttll13, Tubb3, Tubb4b,
Tube1, Tubg1, Tubgcp3, Tuft1, Tulp3, Tusc2, Tut7, Twf2, Twnk, Txn2, Txndc16, Tyw3, Tyw5, Uba2, Ubap1, Ubap2, Ubap2l, Ube2d1, Ube2d2a, Ube2e1, Ube2h, Ube2k, Ube2m, Ube2t, Ube2z,
Ube4a, Ubl5, Ubr1, Ubr5, Ubtd2, Ubxn1, Ubxn2a, Uck1, Uevld, Uggt1, Unc45a, Unc50, Upf1, Uqcc1, Uqcc2, Uqcc6, Uqcrfs1, Urod, Usp12, Usp22, Usp3, Usp30, Usp31, Usp33, Usp47,
Usp48, Utp25, Vangl2, Vasn, Vat1, Vaultrc5, Vav2, Vcf1, Vcf2, Vcpkmt, Vdac3, Vezt, Vhl, Vim, Virma, Vma22, Vpreb3, Vps11, Vps13a, Vps26b, Vps33a, Vps33b, Vps37a, Vps37b, Vps4a,
Vps50, Vps51, Vwa1, Wasf2, Washc2, Washc5, Wbp1, Wdhd1, Wdr18, Wdr24, Wdr35, Wdr45b, Wdr46, Wdr5b, Wdr6, Wdr70, Wdr76, Wdr77, Wdr91, Wdtc1, Whrn, Wipf2, Wtap, Wwtr1, Xab2,
Xlr3c, Xpa, Xpr1, Rad51, Xrcc5, Yaf2, Yif1b, Yipf5, Yipf6, Yrdc, Ythdf1, Ywhab, Ywhah, Zbtb26, Zbtb3, Zbtb42, Zbtb43, Zbtb9, Zc3h15, Zcchc8, Zdhhc1, Zdhhc16, Zdhhc17, Zdhhc2, Zdhhc4,
Zdhhc9, Zfand5, Zfp101, Zfp113, Zfp119b, Zfp14, Zfp160, Zfp174, Zfp182, Zfp251, Zfp276, Zfp277, Zfp280b, Zfp280c, Zfp322a, Zfp329, Zfp335, Zfp354c, Zfp386, Zfp389, Zfp397, Zfp414, Zfp418, Zfp429, Zfp445,
Zfp449, Zfp456, Zfp472, Zfp51, Zfp512, Zfp523, Zfp551, Zfp560, Zfp568, Zfp59, Zfp598, Zfp612, Zfp623, Zfp637, Zfp661, Zfp677, Zfp68, Zfp7, Zfp706, Zfp707, Zfp747, Zfp747l1, Zfp748, Zfp763, Zfp764l1,
Zfp783, Zfp784, Zfp787, Zfp799, Zfp808, Zfp809, Zfp810, Zfp821, Zfp85, Zfp862-ps, Zfp869, Zfp87, Zfp870, Zfp882, Zfp932, Zfp934, Zfp938, Zfp939, Zfp94, Zfp943, Zfp946, Zfp947, Zfp952, Zfp958, Zfp959,
Zfp963, Zfp964, Zfp970, Zfp971, Zfp974, Zfta, Zfyve16, Zfyve19, Zhx3, Zkscan6, Zkscan8, Zmat2, Zmiz2, Zmpste24, Zmym4, Zng1, Znhit3, Zranb2, Zscan22, Zscan29, Zswim3, Zswim9, Zw10, Zyg11b
